Organism: Mus musculus
Source: UniBind robust binding sites (part 7 of 7)
Method: ChIP-seq peaks with a well-placed motif match, within 1000 bases of a transcription start site; from most of the collection's experiments

Genes with a site, most supported first, continued:
ENSMUSG00000084750, Polr1has, Polr1h, H2-M6-ps, ENSMUSG00000092556, Or5v1b, ENSMUSG00000118642, Gm49834, Crisp3, Ankrd66, Slc25a27, Cyp39a1, Rcan2, Enpp5, ENSMUSG00000117287, Zfp318, Mir6976, ENSMUSG00000089208, AI661453, Cimip3, Treml1, Tspo2, ENSMUSG00000117009, Gm31143, Gm5684,
Adgre4, Mpnd, Lrg1, Mir7b, A230051N06Rik, Mir6977, Ndufa11, Vmac, Rfx2, Slc25a23, Trip10, Efna5, ENSMUSG00000080455, Rab31, Mtcl1, Gm49937, Gm49944, ENSMUSG00000117069, ENSMUSG00000117053, Gm20703, Gm41611, ENSMUSG00000117315, Gm49916, Togaram2, E330032C10Rik,
Srd5a2, Gm49881, Gm50020, Gm26957, Gm49869, Gm37555, Gm49985, ENSMUSG00000117415, Pkdcc, C430042M11Rik, Gm49967, Dync2li1, Gm49969, Six3, Gm28528, Six2, C330024C12Rik, 0610012D04Rik, ENSMUSG00000117414, Kcnk12, Gm50040, Gm22542, Gm38109, Fshr, Gm15404,
Gm20939, Gm50074, Gm6225, Lyzl1, Jcad, Gm50065, Arhgap12, ENSMUSG00000117359, ENSMUSG00000117556, Fzd8, Gata6, Gm50063, Gm50093, Zfp521, Kctd1, ENSMUSG00000117613, E430002N23Rik, Cdh2, B4galt6, Nol4, ENSMUSG00000086287, Fhod3, ENSMUSG00000054745, Reep2, Gm22200,
Mzb1, Hbegf, Gm10544, Pcdhb5, Pcdhb16, Pcdhb21, Pcdhga4, Pcdhgb4, ENSMUSG00000103081, Gm26672, BC037039, Pcdhgc4, Pcdhgc5, Gm38182, ENSMUSG00000089983, Gm23205, Gnpda1, Gm19100, Gm5820, Gm15334, Nr3c1, ENSMUSG00000118117, Prelid2, Sh3rf2, Ppp2r2b,
Scgb3a2, Ythdc2, Ccdc112, ENSMUSG00000046487, Gm22791, Sncaip, Snx24, Gm22597, Marchf3, Prrc1, Fbn2, Slc27a6, Ndst1, Camk2a, Pdgfrb, Csf1r, Gm25834, Wdr7, Atp8b1, ENSMUSG00000118163, Lman1, Ccbe1, Gm15958, Gm50148, Pmaip1,
Gm9926, Prelid3a, ENSMUSG00000091695, ENSMUSG00000110211, ENSMUSG00000088659, Rab27b, ENSMUSG00000065922, Gm17943, Cfap53, Myo5b, Gm10532, Katnal2, Ark2c, ENSMUSG00000097593, Zfp516, Gm50416, Gm50419, Dipk1c, ENSMUSG00000089760, ENSMUSG00000089410, Dok6, Gm50432, Cpt1a, Cabp2, Pitpnm1,
ENSMUSG00000093346, Kdm2a, 2010003K11Rik, Lrfn4, Rce1, Top6bl, Rbm14, Gm21992, Ctsf, Yif1a, Cnih2, Cst6, Ctsw, Dpf2, Gm42067, Cdc42ep2, ENSMUSG00000094281, Men1, Mir6989, Nrxn2, Gm14965, Mir6990, Kcnk4, Macrod1, Plaat5,
ENSMUSG00000087830, Slc3a2, Tex54, Ints5, Fads3, Dagla, Ddb1, Tkfc, 4930524O05Rik, Cd6, Zp1, Ms4a20, Ms4a1, Gm5692, Ms4a4c, ENSMUSG00000099757, Pfpl, Mpeg1, Dtx4, Glyat, Gm37997, Gnaq, Trpm6, Gm52981, Gm3443,
Entrep1, Pabir1, Gm34432, ENSMUSG00000117720, Dmrt1, Dmrt3, Slc1a1, Gm50425, Rln1, A930007I19Rik, Ric1, Gldc, ENSMUSG00000058816, Papss2, Gm29863, Gm29946, Ankrd22, Gm50239, Fas, ENSMUSG00000117990, ENSMUSG00000087579, Ppp1r3c, Gm50112, A330032B11Rik, Cyp26a1,
Cyp2c55, ENSMUSG00000093303, Cyp2c37, Aldh18a1, Gm16027, Ccnj, Hoga1, Pi4k2a, Crtac1, Gm16541, Cnnm1, Gm47936, Gm47938, Slc25a28, Gm24400, Gm50334, Sec31b, Ndufb8, Pax2, Gm20395, 1700039E22Rik, Lbx1, Kcnip2, 4833438C02Rik, Psd,
2310034G01Rik, As3mt, Cnnm2, Ina, Pcgf6, Gm50339, Neurl1a, Mir8090, Cfap43, Mir6407, Gm30381, 4833407H14Rik, ENSMUSG00000099746, Adrb1, ENSMUSG00000067063, Vwa2, Afap1l2, Trub1, Emx2, Emx2os, ENSMUSG00000053117, Prlhr, ENSMUSG00000117790, Prdx3, ENSMUSG00000081278,
ENSMUSG00000087355, Gm23118, Proser2, Sfmbt2, ENSMUSG00000083900, Gm37975, Itga8, Gm37126, Stam, Stamos, Mrc1, Cacnb2, ENSMUSG00000075525, Gm38257, Gm25147, ENSMUSG00000083070, Commd3, Spag6, 4921504E06Rik, Etl4, Gm13422, Hnmt, Il36a, Il1rn, ENSMUSG00000083796,
Nsmf, ENSMUSG00000092845, Gm13387, Gm38287, Rnf224, Grin1, Npdc1, Ajm1, Lcn6, Lcn9, ENSMUSG00000087595, Qsox2, Mymk, Adamtsl2, Fam163b, Sardh, Mir7578, Rxra, F730016J06Rik, Gbgt1, Gfi1b, Gm13385, Asb6, ENSMUSG00000084143, Fibcd1,
Gm13609, Pomt1, ENSMUSG00000086216, Fpgs, Niban2, Gm13523, Snora65, ENSMUSG00000085087, Gm13537, Ralgps1, ENSMUSG00000089596, ENSMUSG00000086904, Ttll11, Lhx6, ENSMUSG00000085141, Gm27197, ENSMUSG00000082931, Qtman, Mir5129, ENSMUSG00000098367, ENSMUSG00000099117, Gm13467, Rnd3, Gm28639, Fmnl2,
Rprm, Acvr1c, ENSMUSG00000088340, Tbr1, Gm13593, Scn2a, Ttc21b, Mir7224, ENSMUSG00000109667, Gm38377, Lrp2, Bbs5, Klhl41, Sp5, Erich2, Erich2os, Gm13632, Cybrd1, Slc25a12, ENSMUSG00000088066, ENSMUSG00000064263, ENSMUSG00000084794, Sp9, Gm13708, Chrna1,
Chrna1os, Chn1, Atp5mc3, Lnpk, ENSMUSG00000087205, Hoxd3, ENSMUSG00000085015, Gm13670, Gm13674, Gm13684, ENSMUSG00000099206, Mir130a, Smtnl1, Or4c116, Or4c117, ENSMUSG00000084295, Or4c10, ENSMUSG00000085471, Nr1h3, Pacsin3, Lrp4, Mir6999, Creb3l1, Large2, Gm13792,
Trp53i11, Gm13818, Ext2, Gm13889, Mir129-2, Mir129b, ENSMUSG00000075020, Api5, Gm10801, Rag2, Rag1, Slc1a2, Cat, ENSMUSG00000076234, Gm13875, Cd59a, D430041D05Rik, Hipk3, Gm13885, Prrg4, ENSMUSG00000099166, ENSMUSG00000077480, Lgr4, ENSMUSG00000082512, Or4f6,
Gm22676, Gjd2, Gjd2os, Gm13973, ENSMUSG00000087910, 4930412B13Rik, Fsip1, Gpr176, Bmf, Gm14091, Rhov, Nusap1, Oip5, ENSMUSG00000081416, Ltk, Sptbn5, AV039307, Ttbk2, Frmd5, Sord, Duoxa2, ENSMUSG00000081219, Slc28a2b, Gatm, Slc30a4,
Cep152, Adra2b, Gpat2, Prom2, Nphp1, Acoxl, Il1a, F830045P16Rik, Snord110, Slc4a11, Adra1d, Gm39938, Cds2, Chgb, Bmp2, ENSMUSG00000081243, Plcb4, Lamp5, Ankef1, Gm36967, Ism1, Bfsp1, Gm11673, Rrbp1, ENSMUSG00000086384,
Snx5, Mgme1, ENSMUSG00000082313, Sec23b, ENSMUSG00000083014, A930019D19Rik, Cstdc2, Gm14132, Zfp442, Vsx1, Pygb, Mir1953, Tcf15, Defb25, 1700030C14Rik, ENSMUSG00000093306, Dusp15, Hck, Necab3, ENSMUSG00000084897, Itch, ENSMUSG00000083341, Myh7b, Phf20, Gm14169,
Dsn1, Samhd1, Nnat, Platr27, Lbp, Gm14221, Lpin3, Chd6, Gm45447, Sgk2, Tox2, Hnf4aos, Wfdc15a, Semg1, ENSMUSG00000086179, Zswim1, Mmp9, Slc12a5, Ncoa5, Slc2a10, Gm11462, ENSMUSG00000084816, Sulf2, ENSMUSG00000083661, ENSMUSG00000085914,
ENSMUSG00000085411, Ripor3, Gm14236, Gm14237, Kcng1, Gm22704, Sall4, Gm14261, Cyp24a1, Pfdn4, Cbln4, Gm14271, ENSMUSG00000087382, Ankrd60, Nelfcd, Tubb1, Zfp971, Mir7005, Slco4a1, Tcfl5, ENSMUSG00000084033, Lime1, Sox18, 4930539M17Rik, Zfp704,
Sirpb1b, Gm37836, Bhlhe22, Cyp7b1, ENSMUSG00000096211, Crh, Mir7007, Gm43674, Gm43672, Tmem212, ENSMUSG00000070522, Gm38029, Gm38066, Gm38080, Slc7a14, Gm37640, Gnb4, Pex5l, Sox2, ENSMUSG00000093499, Bbs7, Il2, Gm12564, Spry1, Gm42922,
Gm42752, ENSMUSG00000077728, ENSMUSG00000105359, Fat4, ENSMUSG00000086181, Pgrmc2, 2400006E01Rik, Gm38047, Slc7a11, Mgarp, Gm38200, Gm38334, Gm37261, Gm37342, ENSMUSG00000102808, Foxo1, Gm42899, ENSMUSG00000085174, Rfxap, Nbea, Tm4sf1, Wwtr1, Pfn2, Med12l, Gm43570,
ENSMUSG00000036381, Igsf10, Gm38186, Gm37719, Mme, Plch1, ENSMUSG00000103905, Gm22279, Gm17402, Rarres1, B3galnt1, Sptssb, Gm25846, ENSMUSG00000077487, ENSMUSG00000087123, Rbm46, ENSMUSG00000103261, Fhdc1, Glt28d2, Gm37240, Mab21l2, Cd1d2, Gm37855, Kirrel1, Etv3l,
Crabp2, Ttc24, Smg5, Bglap3, Bglap2, Bglap, Mex3a, Syt11, Gm43737, Efna1, ENSMUSG00000086389, Pmvk, Gm8969, She, Slc27a3, Npr1, Snapin, S100a9, S100a11, Them4, Tdrkh, ENSMUSG00000097515, Gm42463, ENSMUSG00000084058, Gm15265,
Pip5k1a, Sv2a, H3c14, H3c13, ENSMUSG00000095701, Lix1l, Ankrd35, Pde4dip, Gm5544, Gm42819, Gm12431, Gm43121, ENSMUSG00000106227, ENSMUSG00000087759, Cd101, Igsf3, Gm42939, Gm42941, A230001M10Rik, Csde1, Dennd2c, Gm25199, Gm15986, Bcl2l15, Slc16a1,
ENSMUSG00000105355, Inka2, Cimap3, ENSMUSG00000106093, Gm43070, Alx3, Gm43233, ENSMUSG00000106359, Gnat2, Cfap276, Elapor1, Wdr47, Slc25a24, Gm19391, Vav3, S1pr1, Gm9889, ENSMUSG00000105729, Gm42457, Gm42893, Gm29736, Frrs1, Tlcd4, Gm42928, Gm42929,
F3, Gm43823, Fnbp1l, Gm43568, Synpo2, Tram1l1, Gm43006, Ank2, Gm43729, Neurog2, ENSMUSG00000106437, ENSMUSG00000092701, Col25a1, Gm42837, Gm42998, Papss1, Dkk2, Cxxc4, ENSMUSG00000104530, Slc9b1, Gm42822, Gm42610, H2az1, ENSMUSG00000105676, ENSMUSG00000088932,
Gm15540, Gm43614, Gm38006, ENSMUSG00000105811, Selenof, Hs2st1, Gm43240, ENSMUSG00000105619, Ssx2ip, ENSMUSG00000105797, Gipc2, ENSMUSG00000097293, Nexn, Gm40182, St6galnac5, ENSMUSG00000099114, 5730460C07Rik, Rabggtb, ENSMUSG00000065463, Gm43400, AI606473, Lhx8, Ptger3, ENSMUSG00000083186, Plag1,
Fam110b, Gm24337, Tox, Clvs1, Gdf6, ENSMUSG00000080663, Triqk, Gm11837, Gm11874, Mmp16, Atp6v0d2, Ttpa, ENSMUSG00000107859, ENSMUSG00000046219, Gm11906, Gm11915, Gm11929, Pm20d2, Srsf12, Cfap206, Ndufb6, B4galt1, Aqp7, Aqp3, Myorg,
Rusc2, Ccdc107, Rmrp, Tpm2, ENSMUSG00000085351, Spag8, Hint2, ENSMUSG00000088947, Or13j1, Hrct1, ENSMUSG00000086211, Fbxo10, Frmpd1os, ENSMUSG00000093185, Aldh1b1, Stra6l, Trim14, Gm16731, Gm12423, Gm12434, Stx17, Msantd3, Gm12438, Grin3a, Nipsnap3a,
4930522O17Rik, Fktn, Rps15a-ps8, n-R5s185, ENSMUSG00000082111, Zfp462, ENSMUSG00000087614, ENSMUSG00000085020, Ctnnal1, Pakap, Svep1, Mir3095, Gm12543, ENSMUSG00000081755, Hdhd3, Ambp, Orm3, Aknaos, Gm11221, Mpdz, Nfib, Gm11268, ENSMUSG00000096801, Cntln, Gm12550,
Gm13286, ENSMUSG00000086074, ENSMUSG00000094498, Gm13277, Cdkn2b, Elavl2, ENSMUSG00000085931, Gm12655, Tek, ENSMUSG00000084624, ENSMUSG00000085835, ENSMUSG00000085710, Nfia, Kank4, Dock7, ENSMUSG00000070891, Alg6, Ror1, Raver2, Gm24468, Ak4, Sgip1, Gm44037, 4921539E11Rik, Dab1,
Plpp3, Tmem61, Cimap2, Fam151a, Ssbp3, Cyb5rl, Mrpl37, Lrp8, Lrp8os3, Echdc2, Zyg11a, Coa7, Shisal2a, Gpx7, ENSMUSG00000083783, Zfyve9, Osbpl9, 9630013D21Rik, Elavl4, Slc5a9, Foxd2, Cyp4x1, Cyp4x1os, Tmem275, Faah,
Ptch2, Tmem53, Armh1, B4galt2, Gm12841, Tmem125, Gm12866, Guca2a, Gm23540, Mycl, Pabpc4, Mir6398, Gm12926, ENSMUSG00000087307, 1700021L23Rik, Inpp5b, Mir698, Mnmip1, Tfap2e, Gm25604, Gjb3, Gm12958, Rnf19b, Zbtb8a, Mir8119,
Fam167b, Kpna6, Tmem39b, Gm23845, Hcrtr1, Fabp3, ENSMUSG00000073752, Nkain1, Laptm5, Ptpru, Mecr, Gm50475, Oprd1, Gm23055, Wasf2, Trnp1, Kdf1, Zdhhc18, Lin28a, Gm13061, Crybg2, Zpld2, Cnksr1, Extl1, 1700021N21Rik,
Selenon, Clic4, ENSMUSG00000081136, Grhl3, Myom3, Pithd1, E2f2, Tcea3, C1qb, C1qa, Gm23834, Cela3b, Ldlrad2, Alpl, Ece1, Kif17, Mir7019, ENSMUSG00000098364, Camk2n1, Gm16287, Gm13032, Padi2, ENSMUSG00000048406, Slc25a34, Ctrc,
ENSMUSG00000085922, Fhad1, Gm13053, Mir7021, Tnfrsf1b, Gm13230, ENSMUSG00000082334, Zfp992, Zfp989, Gm13142, ENSMUSG00000082779, ENSMUSG00000082248, Gm15951, Mfn2, Disp3, Pex14, Dffa, Kif1b, Slc25a33, Spsb1, Gm53001, Tnfrsf9, Per3, Gm13090, Gm37141,
Espn, Hes2, Gm13096, Rpl22, Gm25880, Gm13115, Megf6, Gm13133, Prdm16, Ttc34, Plch2, Cfap74, Vwa1, Gm25982, Gm37090, Ttll10, Rnf223, ENSMUSG00000093279, ENSMUSG00000092698, Cyp51, ENSMUSG00000093159, Fam237b, Cfap69, Steap4, ENSMUSG00000105068,
Sri, Abcb4, Sema3a, Pclo, Speer4cos, 4921504A21Rik, Rpl31-ps21, Gm42660, Reln, A930003O13Rik, Lhfpl3, Gm43058, ENSMUSG00000088359, Gm43566, ENSMUSG00000096832, Pus7, Gm22054, Nup42, Kcnh2, Asic3, Gbx1, Smarcd3, 1500035N22Rik, Actr3b, Gm43776,
9530036O11Rik, A230098N10Rik, Selenoi, Drc1, Mapre3, Tmem214, Atraid, Gm43659, ENSMUSG00000107220, Gm43312, Gm2420, Gm43693, Nkx1-1, Gm42965, Nsd2, Gm25918, Zfyve28, Cfap99, Gm22847, Gm42867, ENSMUSG00000085166, Msantd1, Hgfac, Lrpap1, Afap1,
Gm42936, Gm26647, Jakmip1, Crmp1, Nsg1, Otop1, Gm22779, Clnk, ENSMUSG00000107259, Cc2d2a, Bst1, Gm43114, ENSMUSG00000105224, Fam184b, 9630001P10Rik, Gm43367, Slit2, Ccdc149, 5033403H07Rik, Gm45495, Gm10441, Cckar, Stim2, Gm43382, Gm43840,
Tlr1, Gm43772, ENSMUSG00000107125, Gm43343, Shisa3, ENSMUSG00000106947, AU023070, Gm43815, Zar1, Nipal1, Txk, Gm43499, Zar1-ps, 1700071G01Rik, ENSMUSG00000106735, Rasl11b, Gm6116, Chic2, Pdgfra, Gm42802, Gm28865, Gm7494, Cracd, Igfbp7, Epha5,
Gm24524, ENSMUSG00000106863, Cxcl1, Mthfd2l, Ereg, Gm19610, Btc, Parm1, ENSMUSG00000088102, Art3, Cxcl10, Stbd1, Sowahb, Gm22915, Fras1, Cfap299, Vamp9, ENSMUSG00000089062, Gm17092, ENSMUSG00000098396, Abraxas1, Gm43514, Nkx6-1, Cds1, Arhgap24,
1700016H13Rik, Gm25721, Mir5619, Thoc2l, Gm26872, ENSMUSG00000060730, Zfp1007, ENSMUSG00000072762, Gm15446, Gm35315, P2rx2, Lrcol1, A630023P12Rik, Ttc28, ENSMUSG00000099130, Gm27004, Sgsm1, ENSMUSG00000104705, Cmklr1, Tmem119, Gm43335, Ung, ENSMUSG00000086302, Ankrd13a, 4930515G01Rik,
Oasl1, Gm13822, ENSMUSG00000086054, Hnf1aos2, Gm13829, Triap1, Gatc, ENSMUSG00000107353, Gm14508, ENSMUSG00000090728, ENSMUSG00000041512, Gm43122, Pebp1, Gm37028, Tesc, Gm42545, Gm7538, Tbx3, Gm5563, Dtx1, Oas1c, Oas1b, Oas1g, Trafd1, Gm42020,
Mapkapk5, Adam1a, Gm42878, ENSMUSG00000104872, Cux2, Tctn1, Gm10064, Gm43412, Tmem120b, Tctn2, Ccdc92, Zfp664, Tmem132b, Glt1d1, Gm42495, Fzd10os, Fzd10, Stx2, Septin14, Chchd2l2, Nupr2, Tpst1, Gm28616, Castor2, Gm15627,
Gm43481, Tmem270, Wbscr25, Gm43500, Tbl2, Pom121, Ccl26, Gm43091, 4933404O12Rik, Ephb4, ENSMUSG00000106476, ENSMUSG00000106237, Pcolce, Sap25, Irs3, Sp110-ps2, Mblac1, Gpc2, Stag3, Gm43720, Uncx, ENSMUSG00000064694, Elfn1, Gm43702, Gm16122,
ENSMUSG00000087606, ENSMUSG00000105633, ENSMUSG00000105845, Gna12, Radil, Slc29a4, Fscn1, Rbakdn, Cyth3, Ocm, Lmtk2, Baiap2l1, Dmrt1i, Mir7039, 4930573C15Rik, Gm27033, Cdx2, ENSMUSG00000107037, Mtus2, Gm42791, 5930430L01Rik, Gm24105, ENSMUSG00000105790, ENSMUSG00000106674, Gm43450,
Gm43598, ENSMUSG00000054622, Gm42906, Tfpi2, 4930528H21Rik, Rnps1-ps, ENSMUSG00000089890, Thsd7a, Gm36406, Met, ENSMUSG00000098525, Wnt2, Tspan12, Gm30270, Cped1, Wnt16, Cadps2, Ndufa5, Asb15, ENSMUSG00000043340, Gm42547, Arf5, Fscn3, Gm37978, Mir129-1,
Opn1sw, Smkr-ps, Nrf1, Mir182, Rncr4, ENSMUSG00000086542, Mest, Gm14532, Podxl, Gm43293, Gm13852, ENSMUSG00000106873, Akr1b8, D630045J12Rik, Klrg2, Hipk2, Or9a7, Or9a4, Mgam, Trbv3, Trbv5, Trbv12-2, Trbv17, Trbv23, ENSMUSG00000104254,
Rny3, Zfp783, Repin1, Gm44965, ENSMUSG00000108117, ENSMUSG00000107574, Gm7932, ENSMUSG00000107943, 4930563H07Rik, Osbpl3, ENSMUSG00000118645, Hoxa7, Hoxa9, Hibadh, Gm24355, Gm15573, ENSMUSG00000087670, Gm44185, Ggct, Gm34358, Mindy4, Fkbp9, Vmn1r8, Pyurf, Herc3,
Gprin3, ENSMUSG00000097924, Grid2, Qrfprl, Gm25260, A430010J10Rik, ENSMUSG00000104819, Igkv1-135, Igkv1-108, Igkv14-100, Igkv10-96, Igkv10-95, Igkv10-94, Igkv4-92, Igkv12-89, ENSMUSG00000105323, Igkv4-58, Fabp1, Gm1070, Gm44186, Polr1a, Ptcd3, St3gal5, Usp39, Tmsb10,
Ctnna2, Gm4874, Mir468, Gcfc2, Gm44145, Gm45145, Tlx2, Lbx2, 1700003E16Rik, Wdr54, Mthfd2, Gm43890, Cd207, Gm25054, Dysf, Gm44089, Timcc, A430078I02Rik, Gm44292, Mxd1, Efcc1, Gm44210, Gm44423, Mgll, ENSMUSG00000097730,
Gm43999, Gm44204, Plxna1, Aldh1l1, ENSMUSG00000089781, Gm44123, Nup210, Wnt7a, ENSMUSG00000108804, Tmem43, Chchd4, AY512915, Uba3, Gpr27, ENSMUSG00000107558, Chl1, Cntn4, Gm15631, Lrrn1, ENSMUSG00000098674, 0610040F04Rik, Lhfpl4, Gm44167, Pparg, Cand2,
Efcab12, Rho, Gm44103, Alox5, Depp1, ENSMUSG00000093105, Cacna1c, ENSMUSG00000080719, B4galnt3, Tmem121b, Gm44124, ENSMUSG00000093409, ENSMUSG00000108125, Iqsec3, ENSMUSG00000108090, 1700063H04Rik, Rimklb, Gdf3, Clec4n, Clec4d, Vmn2r19, Vmn2r-ps34, Clstn3, C1rl, Gnb3,
4930417O13Rik, Rad51ap1, Fgf23, ENSMUSG00000106755, Gm43634, Gm42738, Gm42811, Klrb1a, Klrb1c, Klrb1b, Gm44511, ENSMUSG00000098728, Clec2f, Klrk1, Mir680-1, Klri2, Klra1, Ybx3, 4933406J09Rik, Bcl2l14, ENSMUSG00000107728, ENSMUSG00000108196, Gm44069, Art4, Mgp,
Pde6h, Ptpro, Gm44106, Plekha5, Aebp2, Gm44013, Kcnj8, Sult6b2, C2cd5, Gm44306, Gm15687, ENSMUSG00000087852, Bhlhe41, Gm44086, Pthlh, Tmtc1, ENSMUSG00000070995, Dennd5b, Mir290a, Mir290b, Gm5340, Ndufa3, Pirb, Gm10693, ENSMUSG00000108712,
Ttyh1, Ncr1, Gm45013, Gm15873, Gm18973, Tmem86b, Cox6b2, Tmem238, Gm44983, Sbk2, Sbk3, ENSMUSG00000109080, Zfp582, Zfp78, Gm20715, Peg3, Usp29, ENSMUSG00000098657, Zfp128, Zscan22, Rnf225, Crxos, Bicra, Zfp541, Slc8a2,
C5ar1, Zc3h4, Ceacam-ps1, Fkrp, Gm44563, Gm44564, Bcam, Gm26600, Zfp111, Gm15465, ENSMUSG00000108360, Cadm4, Zfp428, Gm44972, Cd177, Cd79a, Erfl, Mir7048, Dedd2, ENSMUSG00000108523, Tmem145, Gm44641, Numbl, ENSMUSG00000084974, Shkbp1,
Sertad3, ENSMUSG00000087371, Gm44684, Lrfn1, Gm44617, Lgals7, Ryr1, Spint2, Sipa1l3, Zfp566, Zfp146, Gm5113, Aplp1, Arhgap33, Ffar2, ENSMUSG00000100029, Usf2, Gm17077, ENSMUSG00000097750, Lgi4, Scn1b, Gm10640, ENSMUSG00000099536, ENSMUSG00000104113, Wtip,
Gm12781, Pepd, Gm44836, Gm45096, Gm45091, Rhpn2, Rgs9bp, Pdcd5, Tshz3, Gm44806, Gm22203, ENSMUSG00000108332, Gm44573, ENSMUSG00000074903, Vstm2b, A230077H06Rik, AI987944, Gm17102, Zfp976, Siglecg, Nkg7, Gm44816, Klk8, Klk1b7-ps, Klk1b11,
Gm45135, Klk1b12-ps, ENSMUSG00000088439, Shank1, Emc10, Garin5a, Cpt1c, Prr12, Rcn3, Snord35b, Slc17a7, Dkkl1, Slc6a16, Ppfia3, Mtag2, Gm45619, ENSMUSG00000084519, Ftl1, ENSMUSG00000110350, Izumo1, Lmtk3, Kcnj11, Tmem86a, Gm45474, Siglech,
Ube3a, ENSMUSG00000096110, Chrna7, Fan1, Nsmce3, 1810008I18Rik, Asb7, Lins1, Cers3, Adamts17, Synm, Gm45102, Nr2f2, Chd2, ENSMUSG00000052629, ENSMUSG00000059146, ENSMUSG00000108616, Gm45168, LOC118567517, Mesp1, Gm44950, Gm44951, Unc45a, Man2a2, Zscan2,
Nmb, Pde8a, Ap3b2, ENSMUSG00000093107, Mir1839, Adamtsl3, Gm44919, Gm45838, Ctxnd1, Fah, Gm44751, Me3, ENSMUSG00000092071, Gm45220, Ccdc83, Gm44676, Dlg2, Gm26862, Gm15416, Ndufc2, Kctd14, ENSMUSG00000097749, ENSMUSG00000055446, ENSMUSG00000109149, Gm26705,
Gm44551, Or2at4, Neu3, ENSMUSG00000108985, ENSMUSG00000099137, Mir3102, ENSMUSG00000083121, Mir139, Folr2, Or52b4i, Or52k2, Or51d1, Or52s1, Or52z1, Or52d1, Trim12c, Or52n4, Dchs1, Syt9, Ppfibp2, Tub, Ric3, Nrip3, ENSMUSG00000089306, ENSMUSG00000109749,
ENSMUSG00000085945, ENSMUSG00000106046, ENSMUSG00000110207, ENSMUSG00000030664, Plekha7, Gm25683, Syt17, Gm45236, ENSMUSG00000109404, E130201H02Rik, Uqcrc2, Gm45112, Sdr42e2, Gm15774, ENSMUSG00000109036, Scnn1g, Gga2, Ndufab1, Gm44745, Cacng3, ENSMUSG00000108551, Slc5a11, Arhgap17, Zkscan2, Gm45141,
Cd19, Nupr1, Gdpd3, Tbx6, Tlcd3b, Gm57854, Gm44854, Doc2a, ENSMUSG00000099579, Bcl7c, Mir762, ENSMUSG00000087530, ENSMUSG00000108437, Gm22809, ENSMUSG00000108531, Mir3103, Gm44647, Btbd16, Acadsb, Ikzf5, Hmx2, Gm44891, Gm44893, Gm35147, ENSMUSG00000097595,
Foxi2, Ebf3, Jakmip3, Gm45613, Dpysl4, ENSMUSG00000110115, Nkx6-2, Utf1, Adam8, Caly, Prap1, Fuom, Or13a19, Scgb1c1, C330022C24Rik, Sct, Gm16982, Muc5b, Brsk2, Gm25416, Dusp8, ENSMUSG00000109958, Gm25370, Krtap5-2, ENSMUSG00000109936,
Ifitm10, Gm37364, ENSMUSG00000085745, Ppfia1, ENSMUSG00000073778, Fgf15, Fcer2a, ENSMUSG00000084633, Gm45048, Gm31463, Gm44516, Gm44784, 4833411C07Rik, Gm44956, 9530052E02Rik, Spaca7b, A230072I06Rik, ENSMUSG00000092656, Sox1, Gm33326, Gm15347, Gm15349, 1700029H14Rik, Gm26184, ENSMUSG00000084945,
Arhgef10, Gm37844, Csmd1, Angpt2, Gm20786, Gm21811, Gm7807, Nek5, Polb, Ap3m2, ENSMUSG00000054822, Gm26714, Tcim, Ido2, Adam18, Tm2d2, Gm16933, Gm45237, Ddhd2, Gm17484, Gm45413, ENSMUSG00000109961, Adgra2, Adrb3, Purg,
ENSMUSG00000109869, Ppp1r3b, Gm45469, Gm16793, Dlc1, Gm7082, Zdhhc2, Tlr3, Gm45542, Ccdc110, ENSMUSG00000088629, Gm8575, Stox2, ENSMUSG00000109944, Sap30, BC030500, Galntl6, Palld, 4930512H18Rik, Gm45345, Marchf1, ENSMUSG00000111594, Zfp963, Cilp2, Yjefn3,
Tm6sf2, Tmem161a, Comp, Rex1bd, Ell, Gdf15, Il12rb1, Slc5a5, Bst2, Tmem221, Niban3, B3gnt3, ENSMUSG00000110473, Or1ab2, Gm45406, ENSMUSG00000109873, Gm47209, 1700011L22Rik, Gm45602, Gm8077, Hhip, Gab1, ENSMUSG00000109587, Gm9725, Clgn,
Il27ra, Nanos3, Nfix, Klf1, Mast1, Hook2, Zfp791, Neto2, Mir8109, 4933402J07Rik, Nkd1, Gm45504, Gm45666, Rpgrip1l, Crnde, Irx6, Gm30606, Mt2, Gm45774, ENSMUSG00000110524, Slc12a3, Ccl17, Gm7418, Ciapin1, Coq9,
Ccdc102a, Adgrg5, Cngb1, Gm45854, ENSMUSG00000081436, Ndrg4, Got2, ENSMUSG00000109997, Bean1, Gm45887, Cmtm2b, ENSMUSG00000078953, Nae1, Gm45843, Pdp2, Rrad, Gm33023, Gm45782, Fhod1, Lrrc36, Tppp3, Agrp, Gm5914, Gfod2, Ranbp10,
Tsnaxip1, Dpep2nb, Esrp2, 1810019D21Rik, Pla2g15, ENSMUSG00000102271, Nqo1, Gm20686, Mir3108, Calb2, Hydin, ENSMUSG00000097409, Il34, ENSMUSG00000085068, Fcsk, Gm53030, Clec18a, Gm24793, Tmem231, Adamts18, ENSMUSG00000110592, Gm23677, Gm15655, Maf, Hsd17b2,
Cdh13, Kcng4, Gm45747, 6430548M08Rik, A330074K22Rik, ENSMUSG00000080549, Mthfsd, Foxl1, Gm26784, Gm27030, Gm45833, Gm20406, ENSMUSG00000110631, Zfpm1, A530010L16Rik, Gm45743, Spata2l, Def8, Afg3l1, Sipa1l2, Ntpcr, Kcnk1, Slc35f3, Tarbp1, Irf2bp2,
Mir21c, Gm32856, Gm10720, Gm17535, Gm10715, Mmp1a, Mmp8, Mmp7, Pgr, Gm47564, Gm47321, Gm47319, ENSMUSG00000111540, 1700012B09Rik, Vstm5, Deup1, Gm5119, Or7e176, Gm24067, Kank2, Dock6, Plppr2, Gm16164, Bmper, Gm48673,
Jam3, Opcml, 4930517E14Rik, ENSMUSG00000111166, Gm38346, Gm27240, Kirrel3, ENSMUSG00000110774, ENSMUSG00000066771, Cdon, Pate1, Pate11, Tmem218, Esam, Or8b1, Or8b3b, Gm48740, Gm48814, Sorl1, Gm36435, ENSMUSG00000093745, Pou2f3, Gm30373, ENSMUSG00000111283, Usp2,
Rnf26, Gm26737, Gm49380, Gm10686, Abcg4, Gm3953, Gm48719, Scn2b, Mir7087, A830035O19Rik, Cadm1, Nxpe1-ps, Nnmt, Zbtb16, Zw10, ENSMUSG00000105991, Tmprss5, Gm4894, Hoatz, Pou2af1, Gm47854, Gm6980, Cul5, Gm16124, ENSMUSG00000110867,
Mir5710, Skic8, Gm23407, Tspan3, Trcg1, Rpp25, Mpi, Stra6, Islr2, Mir6385, Insyn1, Celf6, 9230112J17Rik, Coro2b, Calml4, Gm10653, ENSMUSG00000094201, Megf11, Igdcc4, Mtfmt, Oaz2, Gm23428, Aph1b, ENSMUSG00000059237, Gm47047,
Mir7241, M5C1000I18Rik, C2cd4b, Gm20745, Gm19987, Anxa2, Gm47203, B230323A14Rik, Gm24615, ENSMUSG00000087744, Aldh1a2, Myzap, Gm27220, Gm27231, Gm37955, Gm20509, Khdc3, Gm38215, Gm16551, Gm20649, Onecut1, Gm48677, Leo1, Tmod2, Gm37871,
Scg3, Gclc, ENSMUSG00000111423, LOC118567730, Htr1b, D430036J16Rik, Gm48842, Ibtk, ENSMUSG00000103715, Tpbg, ENSMUSG00000056031, Me1, A330041J22Rik, Ripply2, Gm37374, Nt5e, Gm26082, Gm23707, Adamts7, ENSMUSG00000111666, Zic4, Gm37545, Gm37805, Paqr9, ENSMUSG00000101615,
ENSMUSG00000100522, Zbtb38, ENSMUSG00000101209, Clstn2, Gm47147, Gm37637, Armc8, Sox14, ENSMUSG00000111258, ENSMUSG00000101287, Gm37962, Gm47427, Rab6b, ENSMUSG00000085168, Gm29154, Acp3, Gm38314, Col6a6, ENSMUSG00000086296, Gm28111, 6430571L13Rik, Zmynd10, Mst1, Lamb2, Gm49209,
Prkar2a, ENSMUSG00000025646, Camp, Gm42638, Pth1r, Prss42, Lrrc2, Trank1, 2900079G21Rik, Gm47950, Susd5, Gm27002, Gm4668, D730003K21Rik, Gm45897, Vill, ENSMUSG00000088713, Acaa1a, Acvr2b, Xirp1, Gm47050, Entpd3, Gm47092, Vipr1, 1700048O20Rik,
Gm49343, Pomgnt2, ENSMUSG00000111873, Abhd5, ENSMUSG00000093598, Ccr1l1, Prickle3, Kcnd1, Gm14799, Cybb, Dynlt3, Gm14512, AA414768, Efhc2, Chst7, Slc9a7, Rp2, Syn1, Il13ra1, Lonrf3, ENSMUSG00000082497, 6030498E09Rik, Apln, Rab33a, Firre,
ENSMUSG00000086173, Mir351, Mir503hg, Rtl8c, ENSMUSG00000058932, Mmgt1, Slc9a6, Fhl1, Snord61, Gm14705, Eola1, Mamld1, Mtmr1, Xlr4b, Haus7, Slc6a8, Renbp, Fam3a, Dkc1, Tbl1x, Gm14742, Dmd, Arx, Pcyt1b, Arhgef9,
Ar, Ophn1, ENSMUSG00000073051, Gm14808, ENSMUSG00000085314, Gm14902, ENSMUSG00000084284, Rtl5, Cited1, Gm14858, Phka1, Xist, Gm14860, Ftx, Nexmif, Cox7b, Taf9b, Cysltr1, ENSMUSG00000081395, P2ry10, P2ry10b, Tasl2, Dach2, Pcdh19, Armcx6,
Armcx2, Nxf2, Bhlhb9, Fam199x, ENSMUSG00000082011, Gm15040, Pwwp3b, Mid2, Irs4, ENSMUSG00000086426, Capn6, ENSMUSG00000105967, Wnk3, ENSMUSG00000082423, Iqsec2, Gpr143, Kctd12b, ENSMUSG00000077743, ENSMUSG00000055109, Klhl34, Map7d2, Map3k15, Cdkl5, Tlr8, Gm25651,
G530011O06Rik, Eif2s3y

Transcription factor: Fli1 (Fli1 proto-oncogene, ETS transcription factor)
